Organism: Homo sapiens
Source: Enrichr library Rummagene signatures
Set type: gene sets mined from supplementary tables of open-access papers
Resource: https://rummagene.com/

Labelled up (97):
TP53INP2 PIK3CD HSPA5 GZMB NMNAT2 GDPD1 FDFT1 SYCE1 ARL4D INSIG1 LMBR1L FBXL20 NKG7 DUSP1 RAD51B MOGAT1 CASZ1 COL12A1 DHTKD1 IRX3 FNDC1 HAUS5 LCP2 GPC3 CLDN1
PTPRZ1 ACP5 PLVAP TSKU RAP1GAP ERBB3 SERPINB8 HBB DNAJB11 THBS1 CINP PPID AJUBA IGFBP6 RHOC APLN SQLE ACADSB TLE6 KIF20B SLC7A8 CCS NES AK8 CDH17
NFYB SMAD9 DENND1C NLGN4Y CRYBA4 OSR1 CUX2 ECEL1 MANF ASMT RNF38 FDPS CAPN2 FBXO32 CARD11 PTGS1 FOXN3 BHLHE40 VSIG4 NLGN4X SLC16A7 IGF2BP3 CYP11A1 PDE6C HHIPL2
RPL4 SMAD7 CELSR2 MYLK GRB7 CA4 GLCCI1 ENTPD3 TNC NPR3 WASF3 RASL11A ATP5MK TRPM8 TIMD4 SP5 WFDC1 HBD CMKLR2 GZMH SLC16A1 MT-CO1

Gene set: PMC2949829-1746-6148-6-44-S1.XLS-OS Vs CTR1-Genes Up-Regulated In PO Treated Animals Compared Versus Control Group 1 CTR1
Study: PMC2949829
